ZNF467 (zinc finger protein 467)
Homo sapiens, ChEA3 tissue library, upper GI

Content: genes co-expressed with the factor in samples of this tissue

Co-expressed genes (300):
EIF5AP2, RP5-836E8.1, RP11-129H15.4, PDZD11, SUB1P1, SIGLEC12, OR7E106P, RP11-2G17.1, NPM1P51, RP11-122G18.9, CLEC10A, SETP11, TRH, EEF1DP7, RPL23AP41, NCF1C, HSPD1P10, RP11-589M4.4, RPS15A, RP11-613M10.9, HSPD1P6, CEACAM4, LY86, CCL3L3, CCL3L1,
RP11-395C3.1, RPL27AP, BATF3, CEP162, RP3-340B19.2, HLA-DPB1, RPSAP73, SNAI2, RPL27AP8, NLRC4, TIMM9P2, RPS20, CCL3, RPL21P44, LOC102724560, ACSBG2, AC016700.6, IL18BP, CBX4, RPS23, PPP1R3D, FTH1P10, RP4-595K12.2, RPL3P8, LILRB3,
ANKLE1, SLC25A26, TBCA, AC010240.2, GS1-111G14.1, WFIKKN1, IGFLR1, CTD-2207O23.10, PRSS50, GTSF1, RP11-490G8.1, RP11-232L2.1, RP11-112N19.2, PARP8, LRCH2, RP11-365O16.5, ARHGEF6, PDCL3, RPL7P44, RPL21P11, RPL34, EIF4EBP1, RPS4X, PHB1P4, COL24A1,
CH17-53B9.2, TAFA1, RP11-298I3.5, RP11-809N15.3, EEF1E1-BLOC1S5, PSORS1C1, NUTF2P6, CD300LF, PON2, EEF1B2P6, UBA52, HNRNPA1P42, IL18RAP, DDX10P1, IRF8, PTGFR, CTB-47B8.1, NEK6, HLA-DRB3, CACNA1G, PKIB, RPLP1, RPL9P28, SEPTIN4, HUS1B,
RP11-133N21.7, ZNF575, PNMA5, PTS, SPDYE17, HHIP, RP11-356O24.1, ATF1, CISD2, UBXN11, TFPT, RPS12, GPR132, RP11-106M7.4, CTC-451P13.1, RPL23AP65, PMAIP1, RPL12P37, RP1-232L22__B.1, IL11RA, SEMA6C, SPART, FAM86B3P, EPOR, RP11-477G18.1,
PYROXD1, TPT1, ERCC2, RP11-8J23.1, RP11-434D2.9, RPL15, RP1-272E8.1, STARD3NL, CH17-8C20.5, PRMT9, MFAP4, IL17RD, SOWAHD, RPL21P136, HMGB1P8, RP11-16F15.2, H2BC19P, ZNF84, RP11-648O15.1, CLCF1, PLPPR1, NAAA, CXorf38, PTGER1, RPL7P18,
P2RY6, RP13-585F24.1, SERTAD3, RP11-22C11.1, CRTAM, NECAB1, RPL15P2, ADAM5, JAML, ADISSP, OR7E109P, COX6B1P4, CYTIP, KLF2, IER5, MMP28, EFEMP2, BSND, SETDB2, RPS3A, SLC25A3, DACT3, RPL36AP29, RPL21P75, RP11-151F5.2,
FGFR4, RADIL, NLRP3, RP5-882O7.1, COL13A1, APOL5, TCEAL1, RPL23AP16, KAZALD1, TLR8, IFT22, RPL36, HMGB1P11, COA3, GFRA2, CNOT7P2, MTCYBP4, RPL27A, PTCD1, CAAP1, RPL22, RP11-188I24.1, FGR, UBE2E3, SUCLA2P1,
CATSPER3, FAM229B, IGF1, COL9A1, RRN3P1, SCRT2, RP3-522P13.2, HBEGF, RPS2P52, H3C4, RP11-215A21.2, SPNS3, NPM1P18, RGR, NME4, FCGR1A, ISCU, CELF2, NTS, NEDD8, RUMY2, CD14, RPS13, HRH2, P2RY11,
RPL28, RPS27A, PXMP2, RPS2P7, HERPUD1, RPL9P8, EEF1B2P3, MYRFL, RP11-403P14.1, MEA1, CTC-479C5.12, ATP1B4, SERPINB9, BMS1P15, NTPCR, HYPK, ZNF253, CCL4, RPL7P47, SMIM11B, HLA-DQB1, TVP23A, LRRC39, TUSC2, BANF2,
DNAJA4, CFAP68, ZNG1F, TMA16, RP11-267J23.1, OTUD1, CASP1, SMYD3, NUBP1, MYO3B, RBAK, CHURC1-FNTB, YIF1B, ZNF271P, CCNG2, RP11-731J8.1, AP000687.1, TBC1D3I, RP11-462B18.1, GNG7, GOLGA6L22, RPS3AP25, ABCD4, IGHVII-20-3, FZD1,
PTBP2, LPAR1, PFDN5, EEF1A1, ILDR2, SUMO2, ZFR2, FXN, RP11-39C10.1, MAPK7, ZNF300, MAGIX, ESYT3, ASB18, ZNF724, RP11-344H11.5, CALN1, RP11-697N18.1, TGFB1I1, RPL23AP29, FOXF1, AC098828.3, RP11-209M4.1, PARVG, RP11-436H11.1
